# positive regulation of flavonol biosynthetic process

Organism: Arabidopsis thaliana
Source: Gene Ontology annotations
Aspect: biological process
Evidence codes: IMP mutant phenotype

Any process that activates or increases the frequency, rate or extent of flavonol biosynthetic process.

Genes annotated directly (3):
- MYB111 (myb domain protein 111): involved in, IMP PMID:20731781
- MYB12 (myb domain protein 12): involved in, IMP PMID:20731781
- MYB11 (myb domain protein 11): involved in, IMP PMID:20731781

Identifier: GO:1900386
Synonyms: up regulation of flavonol biosynthetic process; up-regulation of flavonol biosynthetic process; upregulation of flavonol biosynthetic process
Parent terms: is a positive regulation of flavonoid biosynthetic process; is a regulation of flavonol biosynthetic process
Regulates: positively regulates flavonol biosynthetic process
